Organism: Mus musculus
Source: miEAA, TransmiR Transcription factors precursor

microRNAs (34):
mmu-mir-101c, mmu-mir-1198, mmu-mir-130a, mmu-mir-1843a, mmu-mir-1967, mmu-mir-208a, mmu-mir-26b, mmu-mir-301a, mmu-mir-3074-1, mmu-mir-3095, mmu-mir-3099, mmu-mir-30c-1, mmu-mir-30e, mmu-mir-5129, mmu-mir-615, mmu-mir-6236, mmu-mir-6344, mmu-mir-6374, mmu-mir-6910, mmu-mir-6926, mmu-mir-6931, mmu-mir-6955, mmu-mir-6987, mmu-mir-7019, mmu-mir-7025,
mmu-mir-7036b, mmu-mir-7070, mmu-mir-7235, mmu-mir-7237, mmu-mir-763, mmu-mir-7646, mmu-mir-7659, mmu-mir-7672, mmu-mir-8107

microRNA set: Pitx1
